ZNF768 (Homo sapiens): relations recorded in MSigDB transcription factor motif sets

ZNF768 has its expression controlled by AR; ELF2; ESRRA; ETS1; ETS2; ETV7; FOXN1; GABPA; GABPB2; KAT2B; NF1; NR1H4; PITX2; RFX1; SF1; SP1; VDR.